Organism: Homo sapiens
Source: Human Phenotype Ontology gene annotations

Genes with this phenotype in their diseases (2):
- MPZ (myelin protein zero): Roussy-Lévy syndrome (ORPHA:3115, frequent)
- PMP22 (peripheral myelin protein 22): Guillain-Barre syndrome (OMIM:139393); Acute inflammatory demyelinating polyradiculoneuropathy (ORPHA:98916, obligate); Roussy-Lévy syndrome (ORPHA:3115, frequent); 1 more

Phenotype: Acute demyelinating polyneuropathy
Acute progressive areflexic weakness and mild sensory changes resulting from myelin breakdown and axonal degeneration.
Identifier: HP:0007131
Parent terms: is a Demyelinating peripheral neuropathy
